Organism: Macaca mulatta
Source: Gene Ontology annotations
Aspect: molecular function
Evidence codes: IBA biological aspect of ancestor; IEA electronic annotation

Genes annotated directly (6):
- ASIC4 (acid sensing ion channel subunit family member 4): contributes to, IBA
- ASIC5 (acid sensing ion channel subunit family member 5): contributes to, IBA
- GRIN1 (glutamate ionotropic receptor NMDA type subunit 1): enables, IEA
- SCNN1B: enables, IEA | contributes to, IBA
- TPCN1 (two pore segment channel 1): enables, IEA
- TPCN2 (two pore segment channel 2): enables, IBA; IEA

Genes annotated directly: contributes to, IBA | enables, IEA (6):
ASIC2, ASIC1, SCNN1A, ASIC3, SCNN1G, SCNN1D

Further genes annotated to more specific terms (5):
- GRIK1 (glutamate ionotropic receptor kainate type subunit 1)
- GRIK3 (glutamate ionotropic receptor kainate type subunit 3)
- GRIK4 (glutamate ionotropic receptor kainate type subunit 4)
- GRIK2 (glutamate ionotropic receptor kainate type subunit 2)
- GRIK5 (glutamate ionotropic receptor kainate type subunit 5)

GO term: ligand-gated sodium channel activity
Enables the transmembrane transfer of a sodium ion by a channel that opens when a specific ligand has been bound by the channel complex or one of its constituent parts.
Identifier: GO:0015280
Parent terms: is a sodium channel activity; is a ligand-gated monoatomic cation channel activity
Child terms with annotated genes: kainate selective glutamate receptor activity (5); pH-gated sodium channel activity (2)
